# endodermal digestive tract morphogenesis

Organism: Gallus gallus
Source: Gene Ontology annotations
Aspect: biological process
Evidence codes: IEA electronic annotation

The process in which the anatomical structures of the endodermal digestive tract are generated and organized. The endodermal digestive tract includes those portions of the digestive tract that are derived from endoderm.

Genes annotated directly (1):
- ID2 (inhibitor of DNA binding 2, HLH protein): involved in, IEA

Identifier: GO:0061031
Parent terms: is a digestive tract morphogenesis
